Cell type: GABAergic progenitor cell, Cerebellum
Species: Mus musculus
Database: CellMarker 2.0
Papers: A transcriptomic atlas of mouse cerebellar cortex comprehensively defines cell types. Nature 2021 (PMID 34616064)
Tissue: Cerebellum
Condition: normal

Marker genes (1):
- Tfap2b (transcription factor AP-2 beta): experiment (PMID 34616064)
